# nuclear type mitochondrial complex I deficiency 2

Organism: Danio rerio
Source: Alliance of Genome Resources disease annotations
Evidence codes: IEA electronic annotation

A nuclear type mitochondrial complex I deficiency that has material basis in homozygous or compound heterozygous mutation in the NDUFS8 gene on chromosome 11q13.2.

Associated genes (2):
- ndufs8b (NADH:ubiquinone oxidoreductase core subunit S8b): implicated via orthology, IEA based on NDUFS8 (Hsa)
- ndufs8a (NADH:ubiquinone oxidoreductase core subunit S8a): implicated via orthology, IEA based on NDUFS8 (Hsa)

Identifier: DOID:0112083
Synonyms: MC1DN2
Parent terms: is a autosomal recessive disease; is a nuclear type mitochondrial complex I deficiency
